G protein-coupled acetylcholine receptor activity
Drosophila melanogaster, Gene Ontology annotations

Combining with acetylcholine and transmitting the signal across the membrane by activating an associated G-protein; promotes the exchange of GDP for GTP on the alpha subunit of a heterotrimeric G-protein complex.

Identifier: GO:0016907
Synonyms: acetylcholine receptor activity, G-protein coupled; G protein coupled acetylcholine receptor activity; G-protein coupled acetylcholine receptor activity; metabotropic acetylcholine receptor activity; muscarinic acetylcholine receptor activity
Parent terms: is a G protein-coupled amine receptor activity; is a acetylcholine receptor activity; is a G protein-coupled neurotransmitter receptor activity
Aspect: molecular function
Evidence codes: IBA biological aspect of ancestor; IDA direct assay; IEA electronic annotation; ISS sequence or structural similarity

Genes annotated directly (3):
- mAChR-A (muscarinic Acetylcholine Receptor, A-type): enables, IDA PMID:17319687; IDA PMID:23604020; IDA PMID:8232221; IEA; 2 more
- mAChR-B (muscarinic Acetylcholine Receptor, B-type): enables, IDA PMID:23604020; IBA
- mAChR-C (muscarinic Acetylcholine Receptor, C-type): enables, IDA PMID:27003873; IBA
